BK virus nephropathy
Homo sapiens, DisGeNET, all sources

UMLS: C1697878
Class: Disease or Syndrome

Score below 0.1, mostly text-mined (12):
AHR, CD68, EGF, ELAVL2, GZMB, HLA-E, CXCL10, PTPRC, STAT1, TYR, CABIN1, GDE1
